positive regulation of transferase activity (GO:0051347)
Drosophila melanogaster, FlyEnrichr library GO Biological Process 2018

Set type: genes annotated to a Gene Ontology biological process

Genes (25):
- Eph (Eph receptor tyrosine kinase)
- drl (derailed)
- Ret (Ret oncogene)
- htl (heartless)
- SCCRO3 (Squamous cell carcinoma-related oncogene 3)
- dnt (doughnut on 2)
- btl (breathless)
- Egfr (Epidermal growth factor receptor)
- Nrk (Neurospecific receptor kinase)
- Tie (Tie-like receptor tyrosine kinase)
- CG5608 (uncharacterized protein)
- Ddr (Discoidin domain receptor)
- InR (Insulin-like receptor)
- Drl-2 (Derailed 2)
- Cad96Ca (Cadherin 96Ca)
- Ror (Ror)
- Pvr (PDGF- and VEGF-receptor related)
- SCCRO4 (Squamous cell carcinoma-related oncogene 4)
- CG3277 (uncharacterized protein)
- Alk (Anaplastic lymphoma kinase)
- SCCRO (Squamous cell carcinoma-related oncogene)
- sev (sevenless)
- CG10702 (uncharacterized protein)
- tor (torso)
- smid (smallminded)
